Organism: Danio rerio
Source: Gene Ontology annotations
Aspect: biological process
Evidence codes: IMP mutant phenotype

Genes annotated directly (1):
- buc (bucky ball): acts upstream of or within, IMP PMID:24496621

GO term: oocyte animal/vegetal axis specification
The establishment, maintenance and elaboration of the animal/vegetal axis in the oocyte. The animal/vegetal axis of an oocyte is defined by the placement of the nucleus in the oocyte and can sometimes be identified by the asymmetric placement of other substances such as yolk in the oocyte. The pole of the egg that is closest to the nucleus defines the animal end, with the axis passing through the nucleus.
Identifier: GO:0060832
Parent terms: is a oocyte axis specification
